Organism: Homo sapiens
Source: ChEA3 tissue library, upper GI
Content: genes co-expressed with the factor in samples of this tissue

Co-expressed genes (300):
PAXBP1, RP11-1060J15.3, P2RY10, ZNF602P, RP11-119H12.4, HMGN1P15, RP11-713H12.1, TKTL1, LINC01556, TERF1P1, LPA, PPP6R2, HPDL, TRPS1, TBX22, SLC66A2, ENO1P1, RP11-313P13.4, TPM3P7, PRKXP1, GOLGA2, SH3GL1P2, EEF1B2P8, CYP3A5, CHD2,
ZNF346, ANKRD36C, CCDC93, PRP4K, AC017079.4, RP11-231C14.4, GOLGA4, VILL, TYRO3P, ABCC3, OMP, CLK1, TRAPPC12, CARF, MSH5, GLYATL2, BAIAP2L2, RP11-483G21.3, TAF1L, KHDC1L, KRT20, EIF5B, DIP2A, CDK10, CTD-2528L19.4,
SLTM, S100G, AL358113.1, CLIC1P1, KLF17P1, PMS2P6, OR7E55P, AP004290.1, CCDC88B, RP3-393E18.1, NHERF4, AC005086.3, CHAD, SMARCE1, EPPIN, FMN1, INSL4, AC098828.3, ERN2, PRSS48, ZG16, AMN, RPL23AP29, OAZ2, RP11-551L14.7,
RP11-118H4.1, SPATA31G1, RHBDD3, RAB27A, ZNF492, RP5-1041C10.3, LY75, PHLDB1, ZAP70, AC007000.10, AKAP8L, ZNF66, CEP290, RP11-95J11.1, RP11-73M18.11, PIAS2, KRT18P31, RP11-133N21.7, PRRC2C, ATG16L2, ZNF776, GIPR, TRIM31, RP11-3K24.3, SEPTIN12,
DCT, EXD3, YTHDC1, OR6M1, RP11-172C16.4, AL356289.1, MYO9B, SRL, CSPP1, UGT1A13P, SATB2, CNTRL, TRMT1, SRSF10P1, UPF2, CEP152, RP11-400G3.5, EPS8L3, RP11-208G20.3, SIRPG, CTD-2036J7.1, SMARCA2, CTAGE3P, ANKRD11, HMGB1P23,
SLC25A52, ZNF821, MYO7B, ARID4A, CTC-398G3.6, CROCC, STUM, TRBV29OR9-2, TMEM220, AP000580.1, NRSN1, NSUN3, GTPBP3, RP11-216N14.7, AURKAP1, PNPLA7, RP4-640E24.1, RP11-768G7.1, GPT, XPC, LDHD, RP11-47F1.1, TELO2, IFT56, SLC26A1,
FCGBP, DADB-127H9.10, TUBGCP5, TRPM3, NLGN4X, RP11-385D13.1, ADAMTSL3, TBCAP2, TNRC18P1, ATP2C2, AC006445.6, RPS20P33, OR4A14P, TMCO4, RP11-70F11.2, AC006978.6, ARHGAP26, CENPC, SRSF11, NDE1, RP11-6C10.1, MOGAT1, LGALS4, RP1-99E18.2, MYO18A,
VEGFD, RPL18P10, AC090094.1, TAS2R10, SIGLEC11, GAK, NBPF9, CORO7, FOXF2, DRD1, NR1I2, EP300, MAPK8IP3, RP11-618N24.1, HNRNPA1P55, TVP23CP1, SCO1, DDX55P1, PKD1P1, DIAPH3, MYO6, MVP, OR7E109P, IGHV7-81, RP11-396M11.1,
HMGCS2, PCK1, METTL25B, FAM9C, HS3ST2, RPL12P28, TTC17, CTC-507E2.2, RP11-745A24.2, PVRIG2P, ARHGEF10L, NHP2P1, COL27A1, POMK, IKBKGP1, RP11-290H9.2, MTX3, RPL10L, RGS6, RP11-346C16.2, FAAH, RPS24P18, REPS2, BOD1L1, ZNF653,
ZNF702P, AL031664.1, WDR70, KCNIP3, DNAJC3, MPIG6B, RP11-471G13.5, PGPEP1L, PRELID2, RP11-22B23.1, RPL19P21, RP11-314N13.10, ERBB4, ZFHX3, PCDH8P1, ZRANB2, MTRF1, SPINK4, FAM161A, TAF9, ARL14, FCGRT, TAS2R15P, SUPT20HL1, HMGB1P3,
ZNG1A, RP11-452K12.6, FES, EXOSC8, C8orf48, DNAH17, COLEC11, RPL7P14, CDK7, TPR, AKAP12, RP11-90P5.1, PRR15L, RP11-220I1.4, SPACA4, DOCK8, LRTM3, OVCH2, SMCHD1, DDI1, MUC17, PDE6C, HIRAP1, NOTCH1, RP11-91I11.1,
FOSL1P1, CRB3, RP4-800M22.1, OR7E105P, RALGAPA1P1, MYO1A, ZNF669, CCDC191, SMARCE1P2, NKTR, ANO9, DGAT1, RP11-731D1.1, CCDC59, CLDN24, FBXL21P, MTND4P23, ZSWIM1, TOMM22P5, PRPF40A, ERLEC1, RPL29P14, CRACR2A, STIMATE-MUSTN1, ATN1

Transcription factor: SAFB2 (scaffold attachment factor B2)
